Gene list: intracellular steroid hormone receptor signaling pathway (GO:0030518)
Species: Drosophila melanogaster
Database: FlyEnrichr library GO Biological Process 2018
Set type: genes annotated to a Gene Ontology biological process

Genes (13):
E(bx), EcR, Nurf-38, Lpt, TP53INP, DENR, G9a, Set2, Hr4, MED14, csul, pzg, Iswi
